# Pyridate

Organism: Homo sapiens
Source: DSigDB
Evidence: PubChem bioassay activity

Targets (1):
- PPARG (peroxisome proliferator activated receptor gamma): Potency 43.6412 uM
